regulation of stem cell differentiation
Sus scrofa, Gene Ontology annotations

Any process that modulates the frequency, rate or extent of stem cell differentiation.

Identifier: GO:2000736
Parent terms: is a regulation of cell differentiation
Regulates: regulates stem cell differentiation
Child terms with annotated genes: regulation of cardioblast differentiation (3); regulation of hematopoietic stem cell differentiation (10); negative regulation of stem cell differentiation (15); positive regulation of stem cell differentiation (12); regulation of mesenchymal stem cell differentiation (9)
Aspect: biological process
Evidence codes: IEA electronic annotation

Genes annotated directly (2):
- OCIAD1 (OCIA domain containing 1): involved in, IEA
- SMYD5 (SMYD family member 5): involved in, IEA

Further genes annotated to more specific terms (34):
F1RTW1 FOXC1 FZD1 HES1 HES5 HOXB4 HSPA9 JAG1 KAT5 LBH LOC102165761 NELFB NFE2L2 NOTCH1 NR6A1 PDGFRA PRICKLE1 PRKDC PTN PUS7 SETD1A SIRT6 SLC4A11 SOX5 SOX6
SOX9 SP7 TBX5 TCF15 TGFB2 TMSB4X TRIM6 WNT3 YTHDF2
